Organism: Homo sapiens
Source: ChEA3, ARCHS4 co-expression library
Content: the 300 genes whose expression follows the factor's most closely across public RNA-seq samples

Co-expressed genes (300):
ZFP36, PER1, FOSB, FOSL2, JUNB, MCL1, PPP1R15A, SOCS3, KLF6, NFKBIA, PIM3, TNFAIP3, ZC3H12A, JUND, TAMALIN, NFKBIZ, KDM6B, ITPRIP, BCL3, NFKB2, RELT, GADD45B, ATF3, JUN, ARID5A,
LCP2, NR4A1, DUSP1, BHLHE40, PNRC1, PFKFB3, PLAUR, ETS2, RNF19B, RELB, NR4A2, NR4A3, STX11, IL10RA, TRIB1, TRAF1, CD83, IER2, FMNL1, KLF2, MYADM, MEF2D, MAP2K3, IER5, ADGRE5,
ELL, TNFRSF1B, KLF4, PLK3, FOS, CEBPB, MAP3K8, CEBPD, BTG2, FBRS, PELI1, EHD1, TICAM1, TREM1, RIN3, DUSP5, NAMPT, LAPTM5, IL4R, ICAM1, RASSF5, NINJ1, CYTH1, ELF4, PLEK,
SRGN, ARHGAP4, SBNO2, PLCB2, PTGS2, MYO1G, PPP1R15B, PARVG, NLRP3, MYO9B, CORO7, C5AR1, AP5B1, RGCC, CCDC88B, KLF10, SGK1, OSM, GNA15, STK10, MAPKAPK2, PTPRE, RHOB, DOCK2, TNIP1,
BTG1, EGR3, STAT5A, PIK3R5, RARA, GPR132, NFIL3, BCL2A1, LYN, LILRB2, BCL6, HBEGF, LGALS9, SMAP2, CXCR4, ELF1, THEMIS2, TNF, IRF1, TCIRG1, IL1B, CYTH4, ARHGEF1, HCLS1, SERTAD1,
GMIP, CXCL16, MAN2B1, HLA-A, YWHAE, IL6R, IRAK2, ARRDC2, DENND3, SAMSN1, ARHGAP45, INPP5D, FURIN, CRTC2, HLA-DRB1, TTC7A, SH3TC1, PTGER4, TLR2, KDM2A, RAPGEF1, ATG2A, TSC22D3, ARRB2, SF1,
ALOX5, SIPA1, GRK2, UBC, PDE4B, TOM1, TIPARP, HLX, REL, EMILIN2, TAGAP, STAT6, ADGRE2, HCAR2, GTPBP1, KLF13, ADAM8, NBEAL2, VPS37B, EIF1, EHBP1L1, FCAR, CYTIP, CLEC7A, NRROS,
AHR, ITGB2, PILRA, ITGAX, FCGRT, NFATC1, METRNL, TGFB1, HCK, RHBDF2, MYO15B, MGAT1, TYROBP, OSCAR, CD4, ARHGAP27, JOSD1, TRABD, MX2, SUN2, SMCR8, STAT3, AKAP13, RNASET2, TNFRSF14,
EFHD2, LILRB3, GRAMD1A, SH3BP2, ARAP1, PIM1, ADCY7, PTPN1, PLEKHO2, PTPN6, SH2B3, DENND5A, RHOG, KCNQ1, UNC93B1, CLASRP, HCAR3, NXF1, RILPL2, PLEKHM1, GPSM3, TYK2, UBALD2, ERN1, PTK2B,
EML3, ACSL1, TLR4, GPR183, FGR, ZNFX1, WAS, GPR84, NFKBIE, MAFB, AMPD2, TLE3, PPTC7, NR1H2, LRCH4, MAFK, CYBA, USP36, RGS1, CD53, HLA-E, CFP, TAP1, SUSD6, AMPD3,
CSGALNACT2, PPP1R18, AKAP17A, EGR2, GNA13, NOD2, AKNA, SLC15A3, IL1RN, MYLIP, SPI1, OTUD1, LILRB1, HLA-DQB1, TMC8, FCGR2C, GBP2, ARHGAP30, SLC11A1, THBD, IRAK3, DOCK8, RAB20, TSPYL2, ZNF331,
CD74, GAB2, HLA-B, TYMP, RNF166, AQP9, PHF1, SMAD7, RNF149, PARP10, CD300LB, CD274, UBA7, SLC25A25, AP5Z1, TMC6, VASP, PREX1, SOCS1, IRF7, PAICS, CTSS, MS4A7, NAMPTP1, HELZ2

Transcription factor: CSRNP1 (cysteine and serine rich nuclear protein 1)
